Organism: Rattus norvegicus
Source: Rat Genome Database Pathway Ontology annotations
Evidence codes: ISO sequence orthology

Genes annotated directly: ISO from SMPDB (34):
Kcnd2, Scn1b, Slc6a3, Atp1b1, Atp1b2, Cacna2d2, Atp1a4, Atp1a2, Fxyd2, Atp1a1, Drd1, Oprm1, Pcsk2, Grin2a, Adra1a, Atp1b3, Kcnip2, Cyp3a9, Cacna1a, Grin3a, Cyp2d4, Pomc, Cyp3a2, Atp1a3, Atp1b4,
Slc6a2, Chrnb2, Cyp2c6, Cacnb1, Scn10a, Chrna4, Grin1, Slc6a4, Htr1a

Pathway: fluoxetine pharmacodynamics pathway
The pathway of fluoxetine-target interaction and of the biochemical or physiological responses to drug. The drug is used in the treatment of major depressive disorders and its effect results from selective inhibition of serotonin reuptake. Genetic variations can cause differences in the response of the organism to the drug.
Identifier: PW:0002030
Parent terms: is a fluoxetine drug pathway
